# EMC complex

Organism: Drosophila melanogaster
Source: Gene Ontology annotations
Aspect: cellular component
Evidence codes: IBA biological aspect of ancestor; IEA electronic annotation; IPI physical interaction; NAS non-traceable author statement

A transmembrane protein complex located in the endoplasmic reticulum (ER) involved in the insertion of newly synthesized proteins in the membrane of the ER. In S. cerevisiae, it has six members: EMC1, EMC2, AIM27, EMC4, KRE27, and EMC6.

Genes annotated directly (10):
- EMC1 (ER membrane protein complex subunit 1): part of, NAS PMID:31263175; IEA; IBA
- EMC10 (ER membrane protein complex subunit 10): part of, IPI with EMC5 PMID:31263175; NAS PMID:31263175; IBA
- EMC2A (ER membrane protein complex subunit 2A): part of, NAS PMID:31263175; IBA; IEA
- EMC2B (ER membrane protein complex subunit 2B): part of, NAS PMID:31263175; IBA; IEA
- EMC3 (ER membrane protein complex subunit 3): part of, IPI with EMC5 PMID:31263175; NAS PMID:31263175; IBA
- EMC4 (ER membrane protein complex subunit 4): part of, IPI with EMC5 PMID:31263175; NAS PMID:31263175; IBA
- EMC5 (ER membrane protein complex subunit 5): part of, NAS PMID:31263175; IBA; IEA
- EMC6 (ER membrane protein complex subunit 6): part of, NAS PMID:31263175; IEA; IBA
- EMC7 (ER membrane protein complex subunit 7): part of, IPI with EMC5 PMID:31263175; NAS PMID:31263175; IBA
- EMC8-9 (ER membrane protein complex subunit 8/9): part of, IPI with EMC5 PMID:31263175; NAS PMID:31263175; IEA; IBA

Identifier: GO:0072546
Parent terms: is a membrane protein complex; is a endoplasmic reticulum protein-containing complex; part of endoplasmic reticulum membrane
